Crisponi syndrome
Homo sapiens, Enrichr library Rare Diseases AutoRIF ARCHS4 Predictions

Set type: genes associated with a disease
Resource: https://amp.pharm.mssm.edu/geneshot/

Genes (200):
BMP1 PTK7 FSTL1 EHD1 DDR2 OSMR FLNA LAMP1 FNDC3B ICAM1 SPTBN1 SLAMF1 TRIP12 IL6 GPC1 SLAMF7 TTYH3 CCL3L3 PLAUR PARVA NOTCH2 SOD2 ARHGEF11 RPS6KA2 RGL1
NEURL3 SOCS3 GNS TNS3 ITGB1 CLIC4 RAB7B WI2-1896O14.1 SOCS1 THBS1 SAMD4A MMP19 IL15RA CTNNA1 CD274 NID1 LATS2 GPR107 TNF LAMB1 RRBP1 NOMO1 SLC12A4 FERMT2 MSC
NRP1 SPAG9 CALU FRMD6 TSLP SIGLEC1 FCAMR PDCD1LG2 SNX9 SRC NDST1 CYTH3 NFE2L1 PTGS2 TIMP2 ABTB2 CD40 NIBAN2 ALCAM FAM168B ANKRD52 TNIP1 NIPAL4 OASL ATRN
HEG1 FN1 AFAP1 ASPH PTPRM TNIP3 ADM LAMC1 COL12A1 SLC39A7 SEC61A1 CHST3 UBE2Z ACOD1 MAPKAPK2 CKAP4 SH3BP4 RAB11FIP5 LAMB2 TRAM2 VIM SPHK1 EVC B4GALT5 TPM4
DOCK4 ADAM9 GRAMD1A BCAR1 CAVIN1 LSS EPG5 CUEDC1 DUSP5 IL10 MPRIP CDKN1A CAPN2 CYP27B1 ZC3H12A FNIP2 TEAD1 IER3 CDC42BPB EPOP NECTIN2 EPB41L2 LRP1 HELZ2 TRAF1
KIRREL1 PVR HDLBP TNFSF9 PXDN FFAR3 ANO6 RUSC2 SH3PXD2A DENND5A ARHGAP35 ACTN1 MAP4K4 CSF3 MRC2 GNG12 DYNC1H1 ACSL4 SPTAN1 SASH1 MYOF RASL11A GALNT2 GBP1 PLEKHM2
PANX1 DHX58 EFEMP2 CCRL2 HIF1A TSPAN4 CDC50A ANXA5 SPSB1 PLOD2 MAP4 GNA12 SH3PXD2B LTBP2 ARHGAP31 COL5A1 VASN PTPN1 DST CRIM1 TMEM63B FKBP10 ARHGEF17 DOCK1 PLOD1
FOSL2 TUBB6 AFF4 ATP13A3 SERPINH1 CTIF DRAM1 PALM2AKAP2 PTPRS NRP2 JCAD PXDC1 RNF19B TRIP10 ITGAV EXT1 SEC23A MMP14 KANK1 IL1RN FBN1 COL6A1 PTX3 PFKFB3 TJP2
